Organism: Mus musculus (genes given as human orthologs)
Source: Harmonizome dataset JASPAR Predicted Mouse Transcription Factor Targets 2025
Set type: transcription factor
Association: target gene-transcription factor associations predicted using known transcription factor binding site motifs
Measurement: association by computational motif search

Genes (2500):
SYCP3, PRAMEF7, SPIN2B, KRTAP4-5, VN1R5, DEFA6, SPOP, ALYREF, FBXW12, PRL, ZNF34, OR5P2, KLK1, EIF1AY, OR5B3, OR4C15, CWC22, MRGPRX1, H2AL3, IFNA7, FAM9B, CSTA, MSANTD5, OAS1, OR8K3,
FAM241B, OR2AG2, OR8G5, OR4X2, LILRB5, RBMY1D, KRTAP10-11, CLDN34, ZNF429, ERVFRD-1, ANG, SSX4B, SERPINA3, ZNF780A, ZNF845, RNASE3, PRSS2, KRTAP4-3, KRTAP13-3, OR5AN1, GSTM1, HSD3B1, ERMARD, OR10A3, OR7G1,
H4C15, CD300LF, SLFN12L, AADACL4, PCDHB5, OR10AG1, OR10Q1, OR2T5, KLRB1, MYRIP, MMP1, OR7A17, CES2, HAVCR1, CLEC4C, GZMB, LOC107987479, OR4B1, CYP3A5, TAS2R14, SPATA31F1, SULT2A1, OR2Y1, DNAAF6, SERPINA1,
AOC1, OR7G2, CHGA, SLC22A9, KRTAP5-2, SH2D1B, OR10AD1, CHIA, OR2A14, KLRC1, TCEAL6, OR14C36, KRTAP4-1, MAGEA10, FGF17, NLRP1, OR2D2, DYNLT2, DPEP2, POTEA, ASDURF, BRMS1L, SLC19A1, SLCO1A2, CDC5L,
OBP2B, SP6, OR5H15, HRNR, GSDMC, ZNF574, IL17RB, OR4D10, GRIK5, TAF10, SOAT2, NLRP3, HBA2, MAGEB6, OR8D1, CHDH, KRT5, CXCL3, ENO1, APOL3, FAM81B, SIRPB1, OR56B1, ZNF233, FPR2,
BUB1B-PAK6, OR14A2, LY6S, ERC2, GBP6, OR4L1, OR8A1, USP49, FAM170B, ZFPM1, SLAMF7, OR7E24, OR3A1, RNF26, S100A9, MIGA2, UCMA, TREML4, TPD52L2, MED12, CNRIP1, OR4A16, SLCO2B1, OR2A1, OR5K4,
TEX19, SLC38A1, EIF4A3, PANX2, PPP1R2B, VWA5A, KCNMB1, KHDC1L, LDHD, ST6GALNAC6, LY6E, REG1A, SERPINB9, DDX59-AS1, MGP, PDE9A, MEGF11, CD300C, OR11H7, TRIM5, TEDDM1, CLEC2D, CACUL1, KRTAP3-3, DHRS7,
LMAN1, IL11RA, SERPINB3, SFTPC, H2BC13, PUDP, ICAM2, TP53RK, GRB10, TAS2R4, CTSS, PLXNB1, PLEKHH2, RANGRF, RNF7, POLR2K, MMAB, CBY2, ABI2, MMACHC, CTF1, VGF, FAM177A1, RIIAD1, PDZD2,
OR5F1, TMEM164, UBXN11, GNA14, OGFOD3, OR10H2, TLN2, SLC60A2, TMEM144, CACNA1C, PDP2, DQX1, PPFIA2, ZNF395, WDR24, CDK5RAP3, C1S, UGT1A3, LAMA4, LOXL4, CCL21, PWWP3A, SERPINB6, ARHGAP32, CYP4V2,
TAAR8, FAM240A, CES1, SLC9A7, CPA4, PEX11B, ADCY8, OR10G9, PPY, OR2T6, ERCC5, TSPO2, ANKRD44, AFF3, SPINT4, ENTPD7, GDI1, PRSS35, ALDH1A1, PLSCR1, CDH24, PSMB11, VPREB1, PRIM2, PMPCB,
ZSCAN25, SIX3, TNXB, ZNF747, KRT6C, CYS1, BPNT1, SRD5A3, NDUFAB1, SH2B2, NIBAN1, HERC6, PCDH10, TRIM43B, MFAP1, OR9I1, PZP, GPHRA, GJA5, LHFPL3, TNNI3, MRPS9, OR2AK2, ADAM22, PIM3,
OR2AJ1, BRME1, BNIPL, EMX2, MAGEB2, EFNA1, DTX4, IL20, PRR23B, HSPG2, TMEM80, DEAF1, KRT7, REXO2, SRL, DYRK4, H2AC4, ALDH8A1, PPP4R1, JTB, ZNF475, SERPINI1, IL22, ZBTB12, KLRG1,
PIGO, SEC14L5, RASAL1, TTLL8, RANBP3L, DUSP13A, GKN1, GAL3ST3, PPT1, CNTLN, HMGXB4, SOX10, GGA3, FAM236B, YIF1A, PDCD1LG2, TSPAN5, IL33, VWA8, CAMK2A, POLR1E, OMD, OR10G2, TRIM25, CES3,
NPB, ADAMTS5, CRNN, LHX9, KDELR2, IL24, PURA, MYH6, DNMT3A, HEXD, MEOX2, JCHAIN, SYT15, GRINA, SCAF1, OR5T2, CCN2, SCD, ADAM2, TAF4B, BPIFA1, KCTD11, CCDC136, FAM110D, CSPG5,
NPPC, CFTR, PLA2G4A, SLC5A4, OR2AT4, TLR9, NCAN, PCDHA4, BCL7B, NUP37, SPATA24, BRIP1, NUDT19, GSTP1, CDH15, KIF21B, KPNA2, OR4E1, RAB39A, CELF6, GALP, KIF17, SH2D5, SAXO1, KCNMB3,
TBX15, ACTG2, ARHGEF10L, SYT12, IL20RB, HOGA1, DNMT3B, NHLRC1, IFT70B, PRR33, PAFAH2, PKD1L2, ATP6V1A, CD2AP, CLDN7, POC1B, ANTXRL, STK16, GLB1L, ZKSCAN2, CHP2, FMO4, MOB3B, OR4F17, FGD1,
MAP7D2, MIPEP, MEDAG, AIG1, LLGL2, KIF5C, ATAT1, BCL2A1, DUS2, ETFB, RIPK2, RCAN1, SMARCD3, ATP13A4, MYCN, NUDT7, TNK1, SERPINE1, CNGA4, SFMBT2, TRMU, CXCL13, PAM16, GRPEL2, PTDSS2,
CDK3, ZEB1, TSEN54, ZNF648, PRTG, IRF7, PLEKHH3, NOSTRIN, PBLD, TBC1D8B, PGC, MAP4K2, JKAMP, ZNF324B, MAFF, SPNS3, ARHGAP17, POPDC3, RPLP2, RNF39, ACOD1, PARVA, RAB36, OR52E5, ETNPPL,
LAMB3, AQR, CLEC10A, ADD2, CXXC1, GDNF, MPZ, C1D, PPP1R3G, OR5K3, NELFCD, IRGC, CD200R1, MOBP, RABGEF1, MRPL45, IHO1, JARID2, WTAP, JMJD8, TBC1D30, CWF19L1, OR2H1, GALNS, TRAPPC9,
HBQ1, WDR59, TRAPPC3L, STMN4, ZNF724, GLIPR2, ZNF892, MYL7, VSIG10L, NUAK1, IL17F, MCEMP1, MXI1, ADAMTS17, SUMF2, GPR101, GZMK, UBAP2, PSTPIP2, DEPTOR, SIRT2, CNFN, WASF3, SLC22A2, CKS1B,
IGSF9, NGLY1, TMEM106A, LDLR, MPG, TRIM21, APLP1, PLPPR3, JPH3, CNPY4, TAF6, PRR15L, SLC6A1, OXSM, DKK2, LMNTD2, PLP1, NRCAM, PCDHB12, H2AB2, LLGL1, KLK12, UQCC4, MIEF2, RNF213,
GLYAT, CST3, ARMC10, AMZ2, CDR2L, GLMN, DRD5, CLK4, SAMD4B, CFAP45, MRPS18A, LUZP1, TMEM92, PJA1, SMIM10L2B, CR2, ZNF35, CDH17, CARD14, OR6Y1, MLXIPL, OSGIN1, CD59, MATCAP1, ZNF692,
PLA2G2A, ARL9, SPNS1, PNOC, GTF2H5, SERAC1, ETHE1, ZNF575, OR52N4, SMUG1, ARMC3, DCP1A, CNOT7, VDAC2, MYO1E, DSG1, NUP54, NEURL3, ACOT1, ACAD10, DENND1B, RPS6KA5, ADAMTS18, CFAP61, SMIM39,
GPR4, NPY4R2, HPN, XPO7, TIMP3, DCST2, CTNNA3, ZNF282, KISS1, MTERF1, MS4A4E, LIPK, PMEL, GSDMA, ARHGEF7, IFIT3, CIC, CUL9, KRTAP29-1, NAA60, CC2D1A, OSCAR, DEPDC1, FMNL3, FAM186A,
RAB33A, GMFG, TSTD1, TMEM238L, SPATA31H1, PIKFYVE, CALU, KRT33A, SBDS, NRDC, KIR2DL4, ZNF45, HORMAD2, POLR1D, ARHGEF12, CCDC22, ADORA2A, XRCC1, PINLYP, LONP1, SLIT3, E2F5, CCNG2, TRIM68, TMEM225,
OR8D2, GRM4, OAS3, SPMIP10, PRKRIP1, EID1, TCF20, NKG7, GPD1, BPIFA3, POLL, DPCD, FOLR2, TMOD4, RNF44, TSLIG3A, KDM5D, NUBP2, PCDHGB2, IL20RA, LEFTY1, PHF20, MYORG, GPAT4, PHLDA3,
SLC48A1, SPO11, RAB4A-AS1, CFAP46, SPCS3, FTL, ZXDC, CACNG1, GDF3, FASN, UGT3A2, PLAGL2, SPACA3, IL1RAPL2, LITAF, NEFL, TAS2R40, COX6A2, HLA-DQB2, TMEM230, GRIK3, CNIH2, MRPL34, GPR142, TEX101,
HYDIN, MNAT1, CAPN10, TGDS, SRBD1, MELK, C1QTNF12, ALG6, TM7SF3, WHAMM, IRF6, UMODL1, SGO2, STX12, HOXD9, OR7C2, INPP4A, TRRAP, ITCH, TRPM5, CENPE, IFNGR2, SLC25A17, NAALAD2, HELLS,
CTR9, MRTFB, PBX4, TG, HSPB2, PCDHA3, CRLF1, CLNK, ATP6V0B, QTRT2, NFE2, OR6B3, CCR2, ATP1A4, UPK3BL1, KRTAP4-12, MS4A6A, CD28, FKBP1C, TRAT1, MMP3, CELF5, GFY, PLAC8L1, IFT74,
FIBIN, SLC39A1, SERPINA6, LARP7, PICALM, FRMPD2, PLA2G4F, NTMT1, LOXHD1, CAV3, EBF4, BPI, ADORA1, SLC6A12, FAM240B, OR2T7, DPH1, F12, PYCR1, CASS4, SEC22C, DYDC1, IDI2, CLDND2, REV1,
ADH1B, FCHSD1, ATP6V1E2, FRAS1, EIF4G3, CALHM3, VPS37B, OTOP1, LYPD5, LRRC59, ARMCX5-GPRASP2, TMEM109, BRAT1, ZBTB3, SRC, DEFB128, DEFB131B, RAB24, ITIH3, GNPNAT1, UBLCP1, MAD2L2, DRAXIN, GPIHBP1, PABPN1L,
RBMS2, CCNE2, ERBB3, OR4C46, STAT1, HACD4, MRPS7, CCM2, COX7A2, UROS, OR4D11, TSPAN2, MAGEB5, CDK2AP1, SHANK1, OSR2, PNPT1, DMAC2, FOXJ3, ZFP90, EXOSC9, GNB1, SGIP1, ST3GAL2, MBOAT2,
PCDHA11, TSPAN11, TFAP2E, CLDN25, AARS1, NUFIP2, FUT1, GPLD1, SRRM5, ZFP14, BTN1A1, AIF1, S100A3, ASIC1, SLC6A20, TAF6L, DKK4, GGTLC1, MMP2, VTA1, PTGES2, DPYSL5, CATSPER4, GKN2, ANKRD46,
CYB5R2, OR52N2, SLC34A2, TMBIM6, MFAP3L, PARPBP, CD69, CTNS, OR56B4, IZUMO4, MOB3A, PPP1R1A, SDC1, ADGRG4, ZNF512, NAA50, ANO10, MAP1S, RNASE1, MTRF1, TAS2R10, RCAN2, ZNF853, ITIH1, PLXNB2,
MXD3, ALK, CYP4F22, FA2H, APLNR, CCDC8, OPN1SW, KCNN3, ARHGAP45, PAIP2, PPIF, PARG, TIMM23B, OR8B3, AGTR2, SGK3, CYP4X1, GTPBP3, CDCA2, RHOBTB1, ACSL1, PNKD, TEX54, PRSS33, HSD17B14,
SORT1, SMIM44, PLA2G2D, HES7, IL17B, DEFB4B, HAAO, ODF1, ZNF341, OTOP3, ASAP2, SSTR5, RGS21, SLC5A12, RBM4, DCUN1D1, CMTM2, MCOLN1, DNAJC15, NDUFA9, TMEM145, CDK16, PCP4, FAM111A, PDLIM2,
AAK1, ZPBP2, DNAJB5, ROPN1L, BUD13, LOC107985101, IDH3B, SGCG, RAD51AP2, TRIM46, ENTHD1, TNKS, CCL11, OR5D3, TAS2R60, RETNLB, CCL27, AK4, ITGA2, BEST1, FAT2, VAV1, CACNA2D4, KNOP1, SPATA9,
ABCC12, BOD1L2, TFAP2C, OLIG1, PKHD1L1, PERP, PDZD9, WDR83, MTNR1B, PTK6, SLC24A4, UNC93A, PCDHA9, BLM, TMT1A, FGF13, TANK, CLCNKA, PRSS57, NIPAL4, HSPA5, SWAP70, CHRNA5, GP1BA, AIRIM,
YWHAZ, PCDHGA5, CST8, KIF6, PLCG1, HLA-DRA, ADAM29, AGO2, IL2RG, PROX1, AQP3, DIAPH1, HAGH, MIMS1, RNMT, SUSD2, TMEM82, PLPP7, G2E3, TFEC, CYB561A3, SLC35B4, DLK1, MRC2, ORMDL2,
SUSD1, IAH1, PAX4, MRPL30, HSD17B7, WDR86, CYP4F12, SECTM1, RGSL1, RAD51C, GATA3, BRICD5, ACR, HDHD5, SMCO2, TIGAR, SLC6A16, MRAP, SPARCL1, PATJ, GRHL3, APOL6, ROMO1, SPINT1, TRIM2,
TRIP10, NFILZ, AK1, WDR74, FAM50A, LINC02268, OR2A4, SNX27, ZNF800, MNDA, NMNAT3, NFYC, FSTL3, EDNRB, RBM12B, COL17A1, LZTS1, LYZL6, CILP2, HRH2, AMOTL2, CYLC2, SEC22B, NUDT15, COPS8,
SHOC1, EBF2, SPAG5, MTLN, CRACD, LGALS12, MRPL13, FKBP15, FDFT1, CCAR2, TMEM129, TACC3, EIF4E1B, PROC, LYRM1, IFRD1, ALPP, TEKTIP1, SRSF4, DTD1, REDIC1, ASIC2, PDPR, VPS28, SLCO4C1,
SPON2, NUP35, KLHL1, SEMA4F, CMBL, ABHD17B, ATXN2, CPPED1, GPR17, OR51B6, MRPL47, HCN2, KCNV1, MX1, NCS1, PDIA4, OR8K5, LRRC55, CBLL1, SHBG, BRINP2, RBM8A, SLC2A8, PGAP1, DUSP19,
DDI1, NPHP4, GNB3, SLC17A9, UNC119, VPS25, NHLH2, FOXI2, DNAH5, LTA4H, EGFLAM, MTMR2, CSF2RB, GTF2H4, MAP6D1, GJA8, CREB5, PLA2G4E, GBP4, TNFRSF14, NFAM1, GRAPL, EHD2, AHRR, PKP3,
RPGRIP1L, FTO, OR8B4, ADARB2, ZP2, EID3, MS4A10, ABHD11, PSMA7, ZNF608, RAPGEF5, LRTM1, ARHGEF10, KDM2B, RASSF3, TPGS1, SLC4A7, FGF16, AKAP3, RNASEH1, ASPDH, P4HA1, ELFN1, ERBB4, ITGB3,
RBMX2, SH3RF1, CTSG, TMEM170A, SELENOW, TFAP2D, NOBOX, SAR1B, SEC24A, DSPP, TMEM174, TMED8, SAMD15, CFAP65, GET3, FUT7, SLC25A37, CPZ, EMC6, FAM187B, SFT2D1, GJA1, PPP1R35, CALN1, EPG5,
COX4I2, STXBP2, KCNH8, NOX1, NONO, POLR3H, DCLK3, ELMOD3, RETSAT, SPMIP9, RFTN2, CHMP2A, C2CD4D, MYH1, PRRG2, ERCC2, MPEG1, FBXL13, RDM1, IQCK, FBXL15, ALPK2, VPS4B, SLC6A2, SLC9A4,
SENP2, GART, TNFRSF10D, ENOX2, DCAF13, FUS, LOC112694756, LRRC69, INHBC, SOX2, IRAG1, CLDN11, KLHL10, NT5C3B, TCN2, CRAMP1, PALM, MLLT11, UBQLN3, POLR2H, ASB10, HRK, DYTN, RDH16, ADAM20,
ZNF775, PCBP4, TRIM26, DRC7, RTL8C, CNPPD1, RETREG2, CDCA7L, SENP7, ARB2A, CATSPER3, OR52B6, FSIP2, RHCG, AKAP9, EMC4, KLHL4, ZUP1, MED24, GLIPR1, TMEM239, XKR6, FMC1-LUC7L2, TRAPPC2L, RIC8B,
MRPL16, DEUP1, CPXM2, SH3TC1, SLC35F2, ARPC1B, SAXO3, SLC2A9, SPATS2L, TTYH1, TRPC4, TCL1B, SMIM29, MTA2, AASDHPPT, ARHGDIG, SGF29, DNASE2B, POC1A, ELOF1, ZNF850, RAD51, PIK3AP1, GLB1L3, KRT79,
ADAD1, TEX50, D2HGDH, NID1, CSK, SLC4A3, KLHL30, ARHGAP12, WDR20, PAX1, ZBTB43, MUSK, CYB5R4, TM6SF1, SIRAL2, SUDS3, CDKL2, SENP1, KLRD1, EFCAB13, SORBS3, KCNU1, CRNKL1, HOOK2, FSTL5,
PTGER1, EIF2B5, ALDH3B2, NDUFA3, GPN2, OR5A2, RIMBP2, EID2B, BTBD16, ESRP1, TMEM151B, DSG3, C5AR1, MYRFL, SNRPD2, OR1N1, TMEM89, SERTAD3, NRIP2, PPP2CA, BBS4, NCDN, TAC4, CLEC4D, TIMM9,
LY6G6F, OR5D18, GPR156, ICAM1, EIF3J, NANOG, L1TD1, XPR1, UPRT, ZFYVE28, FECH, FERMT3, OR2W3, ENHO, DNAJB13, HAS3, HNRNPD, RRAGB, TUT4, ZNF345, CHAMP1, IL1R2, SRPX2, SIX5, PPBP,
PHF20L1, GPSM3, MAP7D3, VIT, GRIK1, BARX2, PFKFB1, MYO1A, PLA2G10, ITGBL1, GNG10, MED12L, MXD4, NTS, DNAJC5G, CPLX2, CDH8, G6PC3, ITGA10, IKZF4, MAEA, SOX6, FLT4, ZNF770, UBA3,
PEMT, THEM5, DCTN1, DYDC2, FBXO15, SRGAP2, GPR35, IRGM, CAPN12, COMT, MBOAT4, CLEC16A, PATE3, FLRT3, TRIQK, CHL1, NFXL1, IZUMO2, TMEM72, IDE, SH3GL3, SATB2, AQP7, TMEM35A, OR2L13,
SBK1, TMED5, CCDC18, DUOXA2, PCDHB7, GPRC5D, GARIN2, TMX2, NFKB2, DMGDH, KRTAP26-1, ALDOB, ZNF579, CHRNA9, LRGUK, OR8G3, PECAM1, PSORS1C2, GAPDHS, PGM2, ZNF462, TBPL2, PPP1R26, NCR1, RNF4,
PWWP3B, FFAR2, PPHLN1, ZCRB1, NTN1, TMEM35B, SLC24A1, BCDIN3D, CALCRL, CRB2, SCNN1A, NPPB, RCVRN, ARMC5, ZNF318, IFIT1B, PPP2R3C, MAPRE3, VWA5B2, REG4, PKIA, DCAF6, FOXG1, PTK2B, GPM6A,
MDN1, PLCE1, DDX27, OTUD5, HNRNPH1, ETV2, IWS1, CYSLTR1, SLC25A53, CNOT6L, PRLR, TMEM259, OGFR, TMPRSS15, ZDHHC12, DLG5, PRSS12, PUS3, BEX2, OR56A3, TAC3, DTNBP1, YPEL3, KIFAP3, ODF2,
KCNK13, STPG3, GRAP2, LY6D, KLF16, ACCSL, NOX4, CIMAP3, IDH1, SERPINB1, SS18L2, PRDX1, TINCR, PCBD1, PLAAT1, CHMP6, UCK2, ACTL10, GPS2, SLC45A2, TCP10L, DNAJC13, GTSE1, ANO1, ST18,
XIAP, TCEA1, LAX1, ZNF582, ENKD1, PHF11, CCDC73, CSMD3, COCH, AGXT, CLEC4A, SYCP1, VWA2, COX19, SCARB1, RAB1B, CRYBA2, OR52E2, ENTPD3, PCDHGC4, TGM5, ITGA11, PHOX2B, PLA2G12B, VPS35L,
LYAR, ZBTB49, PMCH, RNF183, SPATA13, BMP15, MOGAT2, HELB, CACNA1S, PEBP1, PLCXD1, MAMSTR, OVCA2, HIGD2A, NOP16, CALCB, SYCN, SPSB3, MED15, CCDC82, CTRL, AMER2, APBA2, CEP126, AK2,
CHEK2, TESPA1, SERBP1, STK35, SCFD1, SMIM17, SPZ1, OR52B4, ST6GALNAC2, LRFN2, SCNN1B, VMO1, PLEKHG1, KIF4A, GALT, MUC20, AFF1, USP24, LRP12, DYNC1LI1, ZNHIT1, IFNL2, MS4A14, ANP32E, RNF113A,
SPECC1L, TRAPPC14, TRMT61A, INPP5D, AMZ1, LRRC4, POM121L12, ISG15, RIN2, PPIP5K2, FAM171B, SPATA17, FBXO34, SCT, STX11, PCDHB4, S100G, OR10J5, IFFO2, GABRG3, PMFBP1, OR5BS1, PIGT, TELO2, MGST1,
ATG14, NXN, SUPT7L, ELP5, SPTLC1, KANK3, CLEC6A, APOO, RABIF, PSMD5, FAM53C, ATP6V0D1, CYSRT1, GRK6, ASAH1, SYCE3, NMUR2, VILL, CCDC152, KBTBD6, LDB3, HTR1A, NCK2, CEP170B, ARID5B,
KIF3A, MRPS5, ZNF2, TMEM63C, MVK, ACOXL, TMEM214, UBD, WDR55, POFUT1, REP15, QTGAL, SLC25A12, FBXO22, B3GNT7, ADI1, TFAP2A, CYP4B1, ADH7, ANKDD1B, RAB7B, ABLIM3, PDLIM3, TKTL1, CXXC4,
ST3GAL5, CDK12, FGF4, TRDN, CROT, SELENOT, OGDH, MRPS26, RBP3, CD177, POLI, JADE3, GATC, TEKT2, SCAMP3, RCL1, TNNT3, THBD, FGF3, NELL2, KLHDC8B, IMPDH1, SYNRG, GSTM4, LRMDA,
CEACAM20, SYS1, SLC28A2, SPPL2A, BANP, MACROH2A1, SCEL, KCNK2, RPS6KA4, GLT8D2, SPEM2, EPB41L5, CACNG6, ZBTB4, MFSD12, ALDH7A1, CPNE7, OR4D1, TCTA, SLC38A10, RHOA, AP2B1, NANOS2, CLYBL, TMEM125,
FNDC10, CRB3, TSPO, ADH5, SLC4A1, NIP7, COG8, KICS2, TBC1D2, BCL9L, OR51F1, RPN2, SOX15, PGM5, ASCL2, RTEL1, STK38L, MYADML2, THRSP, SERPINB7, CIROZ, KLC3, ZBTB7C, GNRH1, KLHDC8A,
RSPH3, CPNE6, ABCA7, KLF9, CBLN3, RBM43, MEP1B, ESF1, ZDHHC6, SLC22A5, MITD1, DNAJC16, TINAG, LRRC47, PCDHGA4, NMI, TTLL6, PSMD11, FAM193A, AGBL4, ZDHHC3, EXOSC7, ZNF865, KCNK16, RHOT1,
ARHGAP30, TMEM268, ANKRD37, PDPN, MYL6B, GIMD1, PCDHGB6, TCF23, SLC25A13, METTL9, KDM4D, CWC15, LBX2, NSMF, HS3ST2, HOXB7, PRLH, OR4C16, TMEM135, SWSAP1, ADGRL4, RHEBL1, DNAAF3, SLC4A10, CLXN,
RPS6KA1, SULT2B1, TSPAN17, CDS2, DYNC1I1, SLC28A1, SCO1, ADPRM, TNP2, NISCH, YJU2B, TTC36, OR4E2, CYP4F8, ZBED3, LPAR5, ACMSD, SPICE1, DPM3, FGF21, NCF4, ZNF628, EXOC3L2, TOMM22, ACOT9,
NTN4, ODR4, HIGD1C, BCL11B, USP34, CCL7, TMEM116, SPINK2, RENBP, TMED4, GAD1, DCST1, GATA1, NDE1, MARF1, CACNA2D2, CNGA1, KRTAP5-11, FAM169A, RAB3GAP1, PPP1R16A, INHA, FAM151B, SNRNP70, TEAD2,
KRTCAP2, PIGC, SRPK2, ZDHHC15, RD3L, CRISPLD2, LTK, MPC1L, SAP30, FOXD1, RASGRP3, MSI1, VARS2, HMMR, TRIB1, SAP18, ADGRE1, SEBOX, APOBR, SPINK13, MRPS30, PHC2, LGR4, IL17C, URB1,
DEFB130B, RBSN, SLC45A4, SDHA, CCDC127, AGAP2, TMCC3, TFR2, RAB3IL1, RRAGA, FXYD2, GARIN5B, TFCP2, ALCAM, PRR14, ATG12, IBSP, ST6GAL1, SNX11, ERBB2, GPNMB, OR5W2, RGS5, SPRR4, NIT1,
PFDN2, FER1L5, CNGA3, LZTS2, DPPA4, TFRC, GPCPD1, GCFC2, LSM10, RIGI, BPIFB1, ITGAL, HERC2, RPS16, RAB27A, VWA3A, LCTL, XPC, LSM3, CDH18, METTL3, ANGPTL8, ZSWIM4, ACSBG2, KCND1,
COL6A1, HYKK, PRR19, TNFRSF11A, TAS2R38, CRYAB, DNAH10, EXTL1, PSMB6, OR56A4, PLN, HCLS1, CEP295NL, TPI1, RFX6, PRMT2, PKMYT1, MELTF, UBE2A, ACOX2, SLC5A9, ASTL, AURKC, BRK1, MORC1,
FASTKD2, SEPTIN7, CLCN3, PPA1, TTC9C, IL13RA1, SLC22A7, SSH3, CAMTA2, LCMT1, PSCA, NOXA1, MYT1, RASGRF1, DHX58, FGF8, CAPN8, RASGEF1B, SCGB2A1, PRDM2, ADAM7, OTULIN, MEIS1, ZC2HC1B, OR5B12,
IFT54, GPAA1, ELAPOR1, AP2S1, RAB11A, STX1A, CORIN, TAB1, ERAS, WDFY4, MICA, PTPN20, DEPDC1B, LMNTD1, MBNL1, PPP1R8, IZUMO1, ZMAT2, MANSC4, DUSP14, FABP7, TTI1, RPRD1B, GOLGA7, ENO3,
ING3, SUCLG1, CLIP3, SLC35D4, CAMKK2, PCOLCE, PERM1, LEPROT, VGLL1, COQ8B, CCDC191, NPHS2, MRGPRD, CACNG3, TTR, ITM2C, CORT, CPNE3, ADIPOQ, DEFB132, NOMO3, PLEKHG5, PRDM15, CCDC158, ATP12A,
CIMIP1, TSGA10IP, TTC28, ADRM1, CD163, ADRA2C, HDAC2, LMBR1, UNC13D, CLEC18C, RAB6B, SACK1G, FAM120C, SUN3, GPT2, GBP5, ACSF3, IL25, GPR33, TTC4, FAM133B, STAT5A, P4HA2, F7, SMIM43,
SPAG6, ILDR1, LRRC74A, ANGEL1, MSANTD3, TEX14, S100A14, DUT, TIMP4, CDC42EP1, RELN, ARHGAP26, TEX55, WDR72, MFNG, MAP3K21, ST6GALNAC1, RIOX2, MRPL1, ZC3H12D, SPTA1, RCBTB2, KIFC1, TULP4, ELL2,
BUB1B, FGFBP1, GCHFR, ACKR2, TCF7L2, EPHA7, SHC1, FMO5, TOX3, LDLRAD3, MGAT5B, OR4D5, MAMLD1, B4GALNT3, IFNK, HNF1A, OR5B2, TSGA13, FANCG, PRXL2A, OR5AL1, PGBD1, NOXO1, GCN1, NXF2,
BARHL2, TAS1R3, LY6L, PRDM14, GJB2, RBM17, MED11, FSHB, RNF225, PGAP3, PDE6D, ABHD16B, MRPL23, SNRPC, RTL3, AHNAK, VNN1, HADHB, HADHA, NOS1AP, OAZ2, PPM1M, CERS2, FAM110A, H1-3,
REEP2, AOX1, TLCD4, SLC31A1, CIMIP2C, GEN1, SMC6, CAPN5, PPIB, INSIG2, PTCHD3, POLR3K, CTAG1B, SP7, ECM1, ZG16B, TANGO6, HDAC7, TPR, NUDCD3, DRD4, DLC1, DZIP1L, DIRAS1, SHISA3,
PDPK1, GALNT18, TRPC3, CHRNA6, CAPSL, KNTC1, PKP1, HSFY1, DHH, EXOSC8, SOX18, L3HYPDH, MYOG, CCR5, PGAM2, NPY2R, CEP112, PARD3B, OR10G3, TFDP1, SDHAF2, KRT10, DLGAP4, CFAP276, LIF,
PALM2AKAP2, HEMGN, RBFA, OR5AP2, CADPS2, TYRP1, MESP2, STARD10, ERLN, PRDM13, DET1, NMRAL1, MAMDC4, DOCK1, MGAM2, MAPRE1, MTG2, PER1, UFM1, TNFRSF11B, NMD3, MSN, BAHD1, ALKBH5, IZUMO1R,
TRMO, MRPL10, LRRC46, IDS, CCN4, NRG4, SDSL, RNASE13, HSD11B1, PXMP4, TFAP4, IL2RA, UNC45B, STAC2, TRANK1, SNTG2, CYP1B1, H2BC18, TPO, ABCB11, CPB1, PDE12, LTB, MSH4, GPR26,
CEP63, HESX1, SYTL2, HIP1R, NPRL2, UBL4A, SOFU1, ADIPOR1, GPR63, PSMA1, CT45A10, ZNF639, PLPPR2, MTMR12, DPYSL4, DESI2, TAF2, PLEKHS1, RNF126, SH3BGRL3, ZDHHC20, SLC39A11, NIM1K, SNRPA, ACTMAP,
SRFBP1, LRRC32, CELF3, LTBP4, ATP4A, ST7L, RYR3, GIMAP5, ALX4, IL18BP, SLC51B, ATP5MGL, PCSK4, TMEM63B, GAST, HECTD3, PTGER3, DEFB124, PRR12, FAM114A1, EI24, FBXO30, GSDMD, SLC17A3, GSG1L2,
TREML2, JCAD, VAPA, ONECUT2, CEBPZOS, CRTC1, PPEF1, TPTE, ARHGAP8, E2F2, CALB1, HOXA3, SPATA1, GNG5, BPIFB2, IRF5, EPB41L3, NAA30, MADCAM1, SRMS, RAPGEF1, ERICH2, PFKL, COPB2, GABRP,
PRR9, ANKRD34B, SFI1, NPEPL1, CBLN2, COASY, SLC12A4, CYP4F2, NPNT, CDH19, SMAGP, ZDHHC11, CA6, BPIFC, SLC24A3, SAMD3, TP73, TMEM275, SPEM3, RGS6, NRP2, KLF15, GPD2, PARVG, TAF1B,
MYH13, CD1D, KCNRG, ARMCX1, POFUT4, PLXNA3, OR52L1, MICU2, DGKA, RPS6KA2, WFDC1, ABTB2, KRTAP13-2, TRPM1, TUBA1B, TRPA1, CCDC92B, AOAH, PAPOLG, CCER1, IL12A, PPM1F, OR5AS1, USP28, FNDC11,
SIPA1, TMEM9, F3, CTNNA2, HS3ST3A1, GRXCR1, C2CD2, ZBTB21, GABRE, TAS2R39, WLS, ARHGEF15, MICAL3, FICD, ZDHHC9, FUNDC2, TSLP, DCUN1D4, CCHCR1, IGFBP2, SRP14, SPAM1, MCRS1, CD200, REG1B,
CIDEA, TRPV3, ECH1, ARHGAP36, PICK1, NUBPL, PRR5, ADAM28, CLDN4, PIK3CB, MAEL, CDC20B, RP1L1, CD160, ADCYAP1, POLG2, PMS2, OSBPL2, PGRMC2, STING1, ATP5MC2, CHST7, CH25H, EXOC4, NCOA3,
RIPOR2, CCDC90B, IARS1, PRM2, POLR1H, ZNF827, DCDC2C, PLEKHG4, HPSE, TMEM161B, MKX, GP9, CYGB, SLC61A1, PCDHGA8, AS3MT, MARCHF5, EMP3, SIX6, SMAD2, ZNF148, KCNAB3, TAX1BP3, TACR3, GSPT2,
TNFRSF13B, SHKBP1, SFTPA2, TMEM88, LIMD1, WSB1, LGALS1, CCSER1, APCDD1, OVGP1, OR51L1, INAVA, HS3ST5, SPTBN5, WASHC3, KCTD9, CENPF, CCT2, WDR4, NDUFV3, GPR83, FANCD2OS, NLRP10, NAB2, COL14A1,
SALL4, PARS2, H2BC4, GPR20, PATL1, APOLD1, ZFAND2B, COPZ2, ZNF740, MLYCD, FGF23, DNAJB4, PHKB, ITFG1, OCIAD1, SERINC2, XCL1, EPS8, HNF4G, PEF1, SLC37A1, OSBPL7, OSMR, SLC4A9, RNF34,
MARCHF10, HMGB2, LRRCC1, UBALD2, MYOM2, KLF8, SLC35B3, SLC44A3, CYP11A1, SLC17A2, OR5T3, MSL2, BMF, TRAF3IP2, RNF185, NKX1-2, TCHH, TMEM39A, USP3, DRC4, SPATA45, HS3ST1, TRAF6, NMT1, CFAP95,
H2AC1, FCGR2C, MYOM3, WDR45, OCIAD2, MAN1B1, BCHE, GCDH, PYGO1, BCO2, SRSF11, LRRC40, ID2, CADM2, CABYR, KIF13B, CYP24A1, NPY5R, OR8H3, PRKAR2A, ERG28, CWC27, STRIP2, NRBP1, BMP2,
RUVBL2, SMURF2, DR1, LINC02560, NPM2, KIF18A, METTL15, SLC35A2, GGACT, COLEC12, SERPINC1, COBLL1, PRRX2, STARD5, PAPLN, NAPG, OR6C6, PIK3C2B, RNF13, COG6, TMEM86A, CEMIP2, RBM33-DT, HEATR1, ZNF7

Set: Tbx6
T-box 6. This gene is a member of a phylogenetically conserved family of genes that share a common DNA-binding domain, the T-box. T-box genes encode transcription factors involved in the regulation of developmental processes. Knockout studies in mice indicate that this gene is important for specification of paraxial mesoderm structures. [provided by RefSeq, Aug 2008] (NCBI Entrez Gene Database, 6911)
Link: https://ncbi.nlm.nih.gov/gene/21389
